Organism: Homo sapiens
Source: Human Phenotype Ontology gene annotations

Genes with this phenotype in their diseases (2):
- CTRC (chymotrypsin C): Tropical pancreatitis (ORPHA:103918, frequent)
- SPINK1 (serine peptidase inhibitor Kazal type 1): Tropical pancreatitis (ORPHA:103918, frequent); Tropical Calcific Pancreatitis (OMIM:608189)

Phenotype: Insulin-dependent but ketosis-resistant diabetes
Ketosis-resistant diabetes is a synonym for type II diabetes. This term thus refers to a form of type II diabetes in which patients are dependent on insulin.
Identifier: HP:0008205
Parent terms: is a Type II diabetes mellitus
